Enterococcus phage EF24C: curated Gene Ontology annotations
Source: UniProt-GOA
Evidence codes: IDA direct assay; IMP mutant phenotype

N-acetylmuramoyl-L-alanine amidase activity (molecular function, GO:0008745)
- EFP_009 (N-acetylmuramoyl-L-alanine amidase): enables, IMP PMID:21097580

virus tail, fiber (cellular component, GO:0098024)
- EFP_031 (Tail fiber protein): located in, IDA PMID:22046321
